Organism: Homo sapiens
Source: ChEA3 tissue library, muscle
Content: genes co-expressed with the factor in samples of this tissue

Co-expressed genes (300):
C10orf88, NIPA2, UBLCP1, GSKIP, DIMT1, TRUB1, COMMD8, SNX6, BBS10, DYNC1I2, MAP3K7, ARMCX5, ZNF222, ZFP69B, RBM45, GNG10, TRAPPC3, TMX3, AC084219.2, ZFP69, LDAH, IMPACT, CDK2AP1, SLC71A1, TOR1A,
DOLK, ACTR3, ERLEC1, VCF1, CALU, C5orf15, CMPK1, ARFGAP3, ENOPH1, GTF2E2, NARS1, XRN2, ZMPSTE24, EIF2S2, HMGN4, ASB7, RAP1GDS1, TMEM263, ZNF239, SSR3, ZNF155, M6PR, FTSJ1, ETAA1, MGAT2,
MEAF6, TMEM50A, MINPP1, TM2D2, LRRC42, STX2, SLC71A2, GSS, COMMD5, ELMOD2, MYL12B, TMEM183A, CASP3, COPB1, RABIF, LRRC8D, GOLGA5, LANCL2, ZNF416, AP2M1, MBLAC2, TM9SF2, BZW1, ZNF112, FAM3C,
GLT8D1, VAMP7, ARFIP1, EIF2S1, GNG12, CAPZA1, TSEN15, ADAM10, CYB5B, TXNDC9, STRAP, PLRG1, NANP, JKAMP, SELENOT, EXTL2, CMTR2, YWHAQ, KYAT3, TWF1, DNAAF2, SFT2D1, PIGK, TARS1, SLC39A6,
UBE2Q1, RIC8A, UBE2Q2, UTP3, MTPN, ZUP1, SLBP, GLRB, ZNF625-ZNF20, UBE2Z, YWHAB, MSANTD4, SEPTIN2, ZNF668, ZMAT3, TIGD2, ADO, WASHC5, STARD3NL, ARPC4, PPIA, TMCO1, PGBD1, CSTF2, SNX12,
CBX3, PWP1, ORMDL1, ARF6, PSMG1, GTF2H3, S100A16, HNRNPH2, EID1, ITGB1, CPSF3, MCTS2, RALB, CAPRIN1, ATMIN, SNX7, ZNF184, CCDC112, ALG2, DSTNP1, METTL4, PAPSS1, ABCE1, PNMA1, TMED2,
ZKSCAN4, KLHL12, MYO1B, SMIM15, AC108463.2, TRAM1L1, ZSCAN32, GTF2H1, RARS1, CNN3, NCBP2, EIPR1, KNSTRN, PPP1R8, TRAK2, PDGFC, MAP4K4, UBA3, EXOC5, MTMR6, BBS7, PI4K2A, JRKL, SRP72, PDCD2,
MORF4L1, AGPS, TMEM248, GLS, BRMS1, YIPF1, RBBP9, EXOC1, ARPC5, YKT6, CMTM6, HHAT, DUSP12, ITPA, COMMD2, MXRA7, DTD1, PDCD6IP, PHF23, ATOSB, ACTR8, VAMP3, RRAS2, PDE6D, GOPC,
LSM1, DPY19L1, CISD2, C6orf62, REXO2, CCNY, TM9SF3, PHTF1, HPS5, TMED7, FRMD6, CDC123, VANGL1, TP53RK, PSMD5, CCT6A, AAR2, KRCC1, TIPRL, TRIT1, TAX1BP1, PTTG1IP, NSDHL, C1orf74, SFXN3,
COPB2, AC093616.4, STK38, BFAR, SLC35B3, ANKRA2, TMED10, RDH11, PIGCP1, SS18, COPRS, TRIM37, PSMA4, RAB35, ZNF223, OSTM1, ACTL6A, XRCC5, TOM1L1, CLPTM1L, RAB6A, TUBB6, MTMR2, TLCD1, CAP1,
VAX2, SDAD1, DNAL4, GARS1, AVEN, YBEY, RAB5A, REEP3, ABITRAM, MYOF, ARL1, RAB18, VIPAS39, ADSS2, VPS41, WWC2, DCK, SPIN1, SRP54, DERA, RUVBL1, TBCEL, TIGAR, SMARCE1, NRAS,
ACTR2, EIF5A2, PLEKHB2, IKBIP, TRIP4, CLIC4, SOCS4, GDI2, CBX3P2, SEC31A, SMPD2, MRFAP1L1, TBK1, ABI1, STT3A, BBS12, CCDC137, RHOA, AJUBA, FAM32A, SSB, GRAMD2B, TPD52L2, DNAJB11, DDX20

Transcription factor: ZNF287 (zinc finger protein 287)
